Organism: Drosophila melanogaster
Source: Gene Ontology annotations
Aspect: biological process
Evidence codes: IMP mutant phenotype; NAS non-traceable author statement

Genes annotated directly (4):
- fog (folded gastrulation): involved in, IMP PMID:24222713; IMP PMID:8137424
- Rho1 (Rho1): involved in, IMP PMID:9428514
- RhoGEF2 (Rho guanine nucleotide exchange factor 2): involved in, IMP PMID:9428514
- hkb (huckebein): involved in, NAS PMID:9012522

GO term: posterior midgut invagination
Formation of a cup-shaped invagination at the posterior end of the embryo, bringing the posterior midgut and hindgut primordia into the interior.
Identifier: GO:0007374
Parent terms: is a embryonic morphogenesis; is a morphogenesis of an epithelial fold; part of gastrulation involving germ band extension
